Set: Hypophosphatasia
Species: Homo sapiens
Database: Enrichr library Jensen DISEASES
Set type: genes associated with a disease
Resource: http://diseases.jensenlab.org/

Genes (9):
- DSPP (dentin sialophosphoprotein)
- ALPL (alkaline phosphatase, biomineralization associated)
- SPP1 (secreted phosphoprotein 1)
- ENPP1 (ectonucleotide pyrophosphatase/phosphodiesterase 1)
- ALPP (alkaline phosphatase, placental)
- KHDRBS3 (KH RNA binding domain containing, signal transduction associated 3)
- DLX3 (distal-less homeobox 3)
- SPTA1 (spectrin alpha, erythrocytic 1)
- PHOSPHO1 (phosphoethanolamine/phosphocholine phosphatase 1)
